# ACTR5 (actin related protein 5)

Organism: Homo sapiens
Source: TransmiR v3, ChIP-seq

Level 1: binding at a predicted promoter (13):
hsa-mir-12136, hsa-mir-3153, hsa-mir-3064, hsa-mir-5047, hsa-mir-7976, hsa-mir-5584, hsa-mir-6825, hsa-mir-30d, hsa-mir-6529, hsa-mir-4737, hsa-mir-629, hsa-mir-30b, hsa-mir-3202-1

Level 2: binding at a promoter supported by high-throughput data (22):
- hsa-let-7a-1
- hsa-let-7d
- hsa-let-7f-1
- hsa-let-7i
- hsa-mir-1256
- hsa-mir-1273c
- hsa-mir-1281
- hsa-mir-148b
- hsa-mir-21
- hsa-mir-301a
- hsa-mir-30c-1
- hsa-mir-30e
- hsa-mir-3157
- hsa-mir-3610
- hsa-mir-4444-1
- hsa-mir-4485
- hsa-mir-454
- hsa-mir-620
- hsa-mir-6501
- hsa-mir-6801
- hsa-mir-6832
- hsa-mir-7106
